# ZNF517 (zinc finger protein 517)

Organism: Homo sapiens
Source: ChEA3 tissue library, all tissues
Content: genes co-expressed with the factor in samples of this tissue

Co-expressed genes (300):
RP11-366I13.3, RP4-796I17.5, RPL32P33, CTD-2410N18.1, RP11-477G18.2, PHF3, RPL12P13, SNRPGP2, RPL10P14, RSPH9, TRIM38, CTC-539A10.7, RPS19P1, RPL17P44, NAP1L1P3, RP11-120J4.1, HLA-DOB, MTX2, CCL15, RP11-64K12.1, RP11-274E7.2, AC107983.4, RPS12P5, CASP9, AC006386.1,
AC012005.1, RPS12P26, NFXL1, IL9, RP11-134K1.2, RP11-621K7.1, C2orf92, AC018738.2, RP11-380G5.3, PSME2P2, RP11-553P9.1, ZNF3, COA8, AC144530.1, CTC-484M2.1, DEPDC5, ALDH6A1, CHRNB4, UBE3AP2, CH507-9B2.3, RP1-292B18.1, POTEE, KIAA1210, RP11-386I23.1, FUZ,
ZNF622, RPS24P8, XPNPEP3, COMMD3-BMI1, RPS23P8, RPL17P33, TRBV6-5, ZNF839, RPL23AP88, CDK8, TFAP4, RP11-362F19.2, MRPS18A, AKNAD1, SLC13A5, GATD3, RPL36A-HNRNPH2, RP4-765C7.2, SMCO2, ORAI1, ORC5, H3-5, TRAV8-6, FGF11, ZCCHC3,
ARL13A, PIPSL, TNRC6B, HMGB1P17, CDC42SE2, ENPP7P7, DUSP9, VWCE, DTX3L, MST1P2, TRIP4, STPG1, KMT2C, CHFR, LMNTD1, RP11-864N7.2, TAF8, TRMT2B, POU2AF1, ASGR1, MPLKIP, CD1C, ARHGEF4, RP11-77H9.1, AL365202.1,
RP11-402P6.13, ZNF396, TRAF3IP2, NEK9, AHSG, UBE2Q2P1, RP11-517P14.7, RP11-571F15.3, COL27A1, AC005176.2, USHBP1, RP11-402P6.12, RP11-452D12.1, FASLG, MRRFP1, GSTO2, ICE2, SIRT2, TTC3, RHBG, FAM43A, BPIFB2, TM2D1, DDTL, PATE4,
FOXP1, YWHAQP5, SERPINF2, RSKR, SLTM, COA5, KIAA1143, ACTG1P17, RNF135, AC005682.6, DYNC2LI1, RNF185, PDE11A, OLA1P3, STAG3L3, XX-CR54.1, TCAF2, RP11-646I6.3, SMPD3, INSL6, JMJD4, CERS5, KLC3, RP11-176H8.1, TSC2,
SLC29A4, C1orf141, WDR89, RNFT2, CXorf49, CXorf49B, FABP7P1, SPATA33, TRIM73, RP11-762H8.2, TEN1-CDK3, DEF8, LGALS9B, AC156455.2, IDNK, AC005363.9, LRRC36, RP11-560I19.2, DGKB, SLC35D2, ISCU, MYO3B, FGFR4, ENPP7P8, LINC02898,
RP13-93L13.2, HLF, FITM2, MTND6P21, DGCR6, IGFBP1, PLXNA3, AC131263.1, C2orf68, IGHVII-30-43, AGT, PIN4P1, IZUMO2, KAZN, TCF23, CEP295NL, RP11-475C16.1, AC016739.2, FCSK, PRELID1P3, AC007347.1, MESP1, RP11-455G16.1, ANKRD36B, NPFFR1,
RP11-307A17.2, AC090154.1, SLC22A31, CARHSP1, SEMA4G, MST1, ACER1, DNAJC24, USP9YP21, WHR1, GTF2IP7, ABCC6, UNC50, ZNF90, HINFP, PIK3CD, CYP2W1, IGFL4, SLC27A1, SBF1P1, PLEKHH3, SERPIND1, PABPC1P11, RP1-96H9.5, MAGI2,
PLCXD1, ANKRD36, FOXL2NB, ALKBH4, STRC, AC083863.5, CTA-313A17.3, ARHGAP42P4, CCDC142, RP1-76C18.1, SLC26A1, ASNSP4, RP11-2I17.1, GPC3, WDR45, THAP5, NOTUM, RP11-347C12.3, UQCC3, TEX35, HCAR1, MLXIPL, AGMAT, SYNE4, RP11-484L7.1,
NAA10, OPA3, ADGRD2, GJD4, KRTAP9-6, CTD-2568A17.1, ZNF471, HTR1D, PDXDC2P, CATSPERG, WDR59, STRBP, KLB, ASGR2, ASPSCR1, STAG3L2, RP5-1063M23.3, PTGR2, ATG10, ZNF347, CLLU1, CTC-281F24.3, KCNV1, CH17-60O17.11, IGHVII-44-2D,
RPL31P1, TMEM213, ZNF667, FAM184B, ITIH2, JADE2, TRIM67, ZNF529, AC009967.3, ZNF223, ZNF91, AP006285.1, AP006285.2, DMAC2L, SLC2A11, AP002962.1, LDHAL6CP, CENATAC, OPCML, C2, DHRS2, SLC44A3-AS1, AL049794.1, RP3-407E4.3, APOH
